# MP:0003233 prolonged QT interval

Organism: Mus musculus
Source: Enrichr library MGI Mammalian Phenotype 2017
Set type: genes associated with a phenotype

Genes (21):
- Vegfa (vascular endothelial growth factor A)
- Slc18a2 (solute carrier family 18 (vesicular monoamine), member 2)
- Mecp2 (methyl CpG binding protein 2)
- Tnnt2 (troponin T2, cardiac)
- Hcn3 (hyperpolarization-activated, cyclic nucleotide-gated K+ 3)
- Lmod2 (leiomodin 2 (cardiac))
- Cap2 (cyclase associated actin cytoskeleton regulatory protein 2)
- Iah1 (isoamyl acetate-hydrolyzing esterase 1 homolog)
- Syne1 (spectrin repeat containing, nuclear envelope 1)
- Laptm4a (lysosomal-associated protein transmembrane 4A)
- Hopx (HOP homeobox)
- Kcnq1 (potassium voltage-gated channel, subfamily Q, member 1)
- Scn1a (sodium channel, voltage-gated, type I, alpha)
- Esrrg (estrogen-related receptor gamma)
- Mir1a-1 (microRNA 1a-1)
- Scn5a (sodium channel, voltage-gated, type V, alpha)
- Gja5 (gap junction protein, alpha 5)
- Kcne3 (potassium voltage-gated channel, Isk-related subfamily, gene 3)
- Thra (thyroid hormone receptor alpha)
- Rwdd3 (RWD domain containing 3)
- Gja1 (gap junction protein, alpha 1)
